# GNAS-AS1

Organism: Homo sapiens
Source: miEAA, NPInter precursor

microRNAs (6):
- hsa-mir-107
- hsa-mir-148a
- hsa-mir-148b
- hsa-mir-150
- hsa-mir-194-2
- hsa-mir-216b
